Set: MP_MIDDLE_EAR_EFFUSION
Species: Mus musculus
Database: MSigDB 2026.2.Mm, Mammalian Phenotype Ontology
Description: fluid accumulation in the middle ear cavity due to dysfunction of the Eustachian tube
Exact source: MP:0030410

Members (9):
- Mecom (MDS1 and EVI1 complex locus)
- Enpp1 (ectonucleotide pyrophosphatase/phosphodiesterase 1)
- Isl1 (ISL1 transcription factor, LIM/homeodomain)
- Fbxo11 (F-box protein 11)
- Ids (iduronate 2-sulfatase)
- Sall4 (spalt like transcription factor 4)
- Eya4 (EYA transcriptional coactivator and phosphatase 4)
- Muc5b (mucin 5, subtype B, tracheobronchial)
- Tgif1 (TGFB-induced factor homeobox 1)
